Gene set: ovarian theca-interstitial cell
Species: Homo sapiens
Database: Harmonizome dataset TISSUES Text-mining Tissue Protein Expression Evidence Scores
Set type: tissue
Association: protein-tissue associations from automated text-mining of biomedical literature
Measurement: association by text-mining

Genes (20):
- CYP17A1 (cytochrome P450 family 17 subfamily A member 1)
- HMGCR (3-hydroxy-3-methylglutaryl-CoA reductase)
- IGF1 (insulin like growth factor 1)
- HSD3B1 (hydroxy-delta-5-steroid dehydrogenase, 3 beta- and steroid delta-isomerase 1)
- MAP2K1 (mitogen-activated protein kinase kinase 1)
- INS (insulin)
- STAR (steroidogenic acute regulatory protein)
- TNF (tumor necrosis factor)
- HLA-G (major histocompatibility complex, class I, G)
- ADRB2 (adrenoceptor beta 2)
- SIRT5 (sirtuin 5)
- ADCYAP1 (adenylate cyclase activating polypeptide 1)
- SIRT7 (sirtuin 7)
- RPS6KB1 (ribosomal protein S6 kinase B1)
- PIK3C2A (phosphatidylinositol-4-phosphate 3-kinase catalytic subunit type 2 alpha)
- AKT1 (AKT serine/threonine kinase 1)
- SIRT4 (sirtuin 4)
- SRY (sex determining region Y)
- CYP11A1 (cytochrome P450 family 11 subfamily A member 1)
- SIRT6 (sirtuin 6)
